Organism: Homo sapiens
Source: miEAA, miRWalk GO mature

microRNAs (5):
hsa-miR-1226-3p hsa-miR-23b-3p hsa-miR-877-3p hsa-miR-92a-3p hsa-miR-96-5p

microRNA set: GO0050917 sensory perception of umami taste
